Gene set: RUVBL1
Species: Homo sapiens
Database: Enrichr library PPI Hub Proteins
Set type: proteins that physically interact with the named protein or belong to its complex
Resource: http://amp.pharm.mssm.edu/X2K

Genes (141):
231403, ACTB, ACTG1, ACTL6A, ACTR5, ACTR6, ACTR8, AGO2, AR, ARF6, ATM, ATR, BCAR3, BRD8, CAPNS1, CASTOR3P, CCDC87, CDK9, CENPA, CEP126, CREBBP, CTNNB1, DDX42, DKC1, DMAP1,
DNASE2, DPCD, DSG1, E2F7, EAF1, EEA1, EIF1B, EIF6, ELAVL1, EP400, EPAS1, EPC1, ERVK-6, ESR1, FBL, FDFT1, FTSJ1, GNAS, GPN1, GRB2, H2AX, HINT1, HSPA1L, HSPA8, HTZ1,
IKBKE, ING3, INO80, INO80B, INO80D, INO80E, KAT5, KIF20B, KPNB1, LEF1, LZTR1, MAP1LC3A, MAP3K14, MAP3K3, MAP3K7, MAP3K8, MCRS1, MED19, MEPCE, MLH1, MME, MORF4L1, MORF4L2, MRGBP, MTOR,
MYC, NEDD4, NFKB1, NFKB2, NOP58, NOPCHAP1, NTPCR, NUFIP1, OFD1, PCBP1, PCBP2, PCBP3, PELO, PIH1D1, PLG, PLSCR4, PMS2, POLR2E, PRKDC, PRPF8, PSTPIP1, RARA, RELA, RELB, RIPK3,
RMP, RORA, RPAP3, RUVBL1, RUVBL2, SLC2A4, SMARCA2, SMG1, SMNDC1, SNU13, SRCAP, SRI, STAP1, SUMO2, TAB1, TAB2, TAF9, TBK1, TBP, TCF3, TCF7, TCF7L1, TCF7L2, TELO2, TERT,
TNFRSF1A, TRAF2, TRAF6, TRRAP, TTI1, TTI2, TUBGCP3, UBE2I, URI1, VPS72, WDCP, WWC2, YEATS4, YWHAZ, YY1, ZNHIT1
